positive regulation of platelet aggregation
Homo sapiens, Harmonizome dataset GO Biological Process Annotations 2023

Any process that activates or increases the frequency, rate or extent of platelet aggregation. Platelet aggregation is the adhesion of one platelet to one or more other platelets via adhesion molecules. (Gene Ontology, GO_1901731)

Link: http://amigo.geneontology.org/amigo/term/GO_1901731
Set type: biological process
Association: gene-biological process associations from curated gene annotations
Measurement: association by literature curation

Genes (12):
- EMILIN2 (elastin microfibril interfacer 2)
- MFSD2B (MFSD2 lysolipid transporter B, sphingolipid)
- EMILIN1 (elastin microfibril interfacer 1)
- IL6ST (interleukin 6 cytokine family signal transducer)
- PDPN (podoplanin)
- MMRN1 (multimerin 1)
- DMTN (dematin actin binding protein)
- F11R (F11 receptor)
- IL6 (interleukin 6)
- GP6 (glycoprotein VI platelet)
- CTSG (cathepsin G)
- JAK2 (Janus kinase 2)
